Organism: Homo sapiens
Source: Harmonizome dataset GO Biological Process Annotations
Set type: biological process
Association: gene-biological process associations from curated gene annotations
Measurement: association by literature curation

Genes (29):
- CRYAB (crystallin alpha B)
- SLITRK6 (SLIT and NTRK like family member 6)
- CDK4 (cyclin dependent kinase 4)
- WNT2 (Wnt family member 2)
- WNT2B (Wnt family member 2B)
- CRYGD (crystallin gamma D)
- MIP (major intrinsic protein of lens fiber)
- SIX5 (SIX homeobox 5)
- CTNS (cystinosin, lysosomal cystine transporter)
- PAX6 (paired box 6)
- TGFBR2 (transforming growth factor beta receptor 2)
- DLG1 (discs large MAGUK scaffold protein 1)
- CRYBA1 (crystallin beta A1)
- WNT5A (Wnt family member 5A)
- CRYGS (crystallin gamma S)
- CRYGA (crystallin gamma A)
- PROX1 (prospero homeobox 1)
- CDON (cell adhesion associated, oncogene regulated)
- NHS (NHS actin remodeling regulator)
- PITX3 (paired like homeodomain 3)
- MED1 (mediator complex subunit 1)
- TGFBR1 (transforming growth factor beta receptor 1)
- PYGO2 (pygopus family PHD finger 2)
- TBC1D32 (TBC1 domain family member 32)
- GJA1 (gap junction protein alpha 1)
- SIX3 (SIX homeobox 3)
- GJA8 (gap junction protein alpha 8)
- CRYBA2 (crystallin beta A2)
- GATA3 (GATA binding protein 3)

Gene set: lens development in camera-type eye
The process whose specific outcome is the progression of the lens over time, from its formation to the mature structure. The lens is a transparent structure in the eye through which light is focused onto the retina. An example of this process is found in Mus musculus. (Gene Ontology, GO_0002088)
Link: http://amigo.geneontology.org/amigo/term/GO:0002088
